Mesorhizobium loti: curated Gene Ontology annotations
Source: UniProt-GOA
Evidence codes: IGI genetic interaction

biotin biosynthetic process (biological process, GO:0009102)
- bioZ (3-oxopimeloyl-[acyl-carrier-protein] synthase): involved in, IGI PMID:11320134
